Organism: Danio rerio
Source: Alliance of Genome Resources disease annotations
Evidence codes: IEA electronic annotation

Associated genes (1):
- kif7 (kinesin family member 7): implicated via orthology, IEA based on KIF7 (Hsa), Kif7 (Mmu)

Disease: acrocallosal syndrome
A syndrome that is an autosomal recessive disorder, which is characterized by corpus callosum agenesis, polydactyly, multiple dysmorphic features, motor and mental retardation.
Identifier: DOID:9250
Synonyms: ACLS; acrocallosal syndromes; acrocallosal syndrome, Schinzel type; hallux duplication, postaxial polydactyly, and absence of corpus callosum; Schinzel acrocallosal syndrome; Schinzel syndrome 1
Parent terms: is a digenic disease; is a syndrome; is a Agenesis of Corpus Callosum
